Organism: Homo sapiens
Source: Enrichr library Rare Diseases AutoRIF Gene Lists
Set type: genes associated with a disease
Resource: https://amp.pharm.mssm.edu/geneshot/

Genes (20):
TFE3, NF1, SDHA, SDHC, SLC18A2, RET, SDHD, BORA, MIP, PGLS, SDHB, COIL, TMEM127, SDHAF2, ASPSCR1, MEN1, BSG, VHL, PTER, MYC

Gene set: Paragangliomas 3
